ATRNL1 (Homo sapiens): relations recorded in MSigDB transcription factor motif sets

ATRNL1 has its expression controlled by AR; CRX; FOXJ2; LEF1; NR1H4; NR3C1; POU1F1; SOX5; SP1; TFAP4.